# necrotic cell death: increased (hydrogen peroxide)

Organism: Saccharomyces cerevisiae S288C
Source: Saccharomyces Genome Database phenotype annotations

Genes whose perturbation gives this phenotype (2):
- FSH3 (putative serine hydrolase): overexpression, classical genetics, increased necrotic cell death after hydrogen peroxide treatment relative to wt, assayed by positive  PMID:30776074
- NUC1 (ribonuclease): null, classical genetics, SC glucose PMID:17244531; overexpression, classical genetics PMID:17244531

Parent terms: is a necrotic cell death: increased
